Organism: Danio rerio
Source: Gene Ontology annotations
Aspect: molecular function
Evidence codes: IBA biological aspect of ancestor; IEA electronic annotation

Genes annotated directly (1):
- prtfdc1a (phosphoribosyl transferase domain containing 1a): enables, IEA; IBA

GO term: hypoxanthine phosphoribosyltransferase activity
Catalysis of the reaction: IMP + diphosphate = hypoxanthine + 5-phospho-alpha-D-ribose 1-diphosphate.
Identifier: GO:0004422
Parent terms: is a purine phosphoribosyltransferase activity
